Disease: Microphthalmia/Coloboma 12
Species: Rattus norvegicus
Database: Rat Genome Database disease ontology annotations
Identifier: DOID:9007943
Synonyms: MCOPCB12
Parent terms: is a Isolated Microphthalmia with Coloboma
Evidence codes: ISO sequence orthology

Genes annotated directly (1):
- Pax6 (paired box 6): ISO from OMIM; ISO from ClinVar PMID:10234503
